1-phosphatidylinositol-3-phosphate 5-kinase activity
Sus scrofa, Gene Ontology annotations

Catalysis of the reaction: a 1-phosphatidyl-1D-myo-inositol 3-phosphate + ATP = a 1-phosphatidyl-1D-myo-inositol 3,5-bisphosphate + ADP + H+.

Identifier: GO:0000285
Synonyms: phosphatidylinositol-3-phosphate 5-kinase activity
Parent terms: is a phosphatidylinositol kinase activity
Aspect: molecular function
Evidence codes: IBA biological aspect of ancestor; IEA electronic annotation

Genes annotated directly (1):
- PIKFYVE (phosphoinositide kinase, FYVE-type zinc finger containing): enables, IEA; IBA
